IDRONOXIL
Homo sapiens, DGIdb

Targets (7):
- CFLAR (CASP8 and FADD like apoptosis regulator): inhibitor; ClearityFoundationClinicalTrial
- XIAP (X-linked inhibitor of apoptosis): inhibitor; ClearityFoundationClinicalTrial, TTD
- SPHK1 (sphingosine kinase 1): TTD, TdgClinicalTrial
- SPHK2 (sphingosine kinase 2): TdgClinicalTrial
- CASP3 (caspase 3): inhibitor; ClearityFoundationClinicalTrial
- TOP2B (DNA topoisomerase II beta): inhibitor; ClearityFoundationClinicalTrial
- TOP2A (DNA topoisomerase II alpha): inhibitor; ClearityFoundationClinicalTrial
